Disease: Carcinoid tumor of lung
Species: Homo sapiens
Database: DisGeNET, all sources
UMLS: C0280089
Class: Neoplastic Process

Score 0.3 or more (1):
- MEN1 (menin 1)

Score 0.1 to 0.3 (2):
- CDKN1B (cyclin dependent kinase inhibitor 1B)
- LMNA (lamin A/C)

Score below 0.1, mostly text-mined (11):
POMC CALCA CRH EGFR GHSR GRP KRAS PYGM TP53 NR4A3 GHRL
